# periventricular leukomalacia

Organism: Danio rerio
Source: Alliance of Genome Resources disease annotations
Evidence codes: IEA electronic annotation

Degeneration of white matter adjacent to the CEREBRAL VENTRICLES following cerebral hypoxia or BRAIN ISCHEMIA in neonates. The condition primarily affects white matter in the perfusion zone between superficial and deep branches of the MIDDLE CEREBRAL ARTERY. Clinical manifestations include VISION DISORDERS; CEREBRAL PALSY; PARAPLEGIA; SEIZURES; and cognitive disorders. (From Adams et al., Principles of Neurology, 6th ed, p1021; Joynt, Clinical Neurology, 1997, Ch4, pp30-1)

Associated genes (3):
- mbpb (myelin basic protein b): marker via orthology, IEA based on Mbp (Rno)
- tnfb (tumor necrosis factor b (TNF superfamily, member 2)): marker via orthology, IEA based on TNF (Hsa)
- tnfa (tumor necrosis factor a (TNF superfamily, member 2)): implicated via orthology, IEA based on Tnf (Rno) | marker via orthology, IEA based on TNF (Hsa)

Identifier: DOID:13088
Synonyms: Cystic Periventricular Leukomalacia; cystic periventricular leukomalacias; Neonatal Cerebral Leukomalacia; Periventricular Encephalomalacia; Periventricular Encephalomalacias; Periventricular Leucomalacia
Parent terms: is a encephalomalacia; is a cerebrovascular disease; is a Premature Infant Diseases
